Cell type: Cytotoxic  lymphocyte, Brain, Glioblastoma
Species: Homo sapiens
Database: CellMarker 2.0
Papers: Inflammation and lymphocyte infiltration are associated with shorter survival in patients with high-grade glioma. Oncoimmunology 2020 (PMID 32923142)
Tissue: Brain
Condition: Glioblastoma

Marker genes (8):
- CD27 (CD27 molecule): experiment (PMID 32923142)
- CD3G (CD3 gamma subunit of T-cell receptor complex): experiment (PMID 32923142)
- HSH2D (hematopoietic SH2 domain containing): experiment (PMID 32923142)
- ICOS (inducible T cell costimulator): experiment (PMID 32923142)
- ITK (IL2 inducible T cell kinase): experiment (PMID 32923142)
- LAX1 (lymphocyte transmembrane adaptor 1): experiment (PMID 32923142)
- TNFRSF9 (TNF receptor superfamily member 9): experiment (PMID 32923142)
- ZNF683 (zinc finger protein 683): experiment (PMID 32923142)
